Organism: Homo sapiens
Source: miEAA, GO Annotations indirect mature

microRNAs (184):
hsa-let-7a-5p, hsa-let-7b-5p, hsa-let-7c-5p, hsa-let-7d-5p, hsa-let-7e-5p, hsa-let-7f-5p, hsa-let-7g-5p, hsa-let-7i-5p, hsa-miR-1-3p, hsa-miR-106a-5p, hsa-miR-106b-5p, hsa-miR-10a-5p, hsa-miR-122-5p, hsa-miR-1226-3p, hsa-miR-1238-3p, hsa-miR-124-3p, hsa-miR-1244, hsa-miR-125b-5p, hsa-miR-1271-5p, hsa-miR-1277-5p, hsa-miR-128-3p, hsa-miR-1302, hsa-miR-130b-3p, hsa-miR-138-5p, hsa-miR-140-3p,
hsa-miR-141-3p, hsa-miR-143-3p, hsa-miR-145-5p, hsa-miR-1470, hsa-miR-148a-3p, hsa-miR-148a-5p, hsa-miR-148b-3p, hsa-miR-148b-5p, hsa-miR-16-5p, hsa-miR-17-5p, hsa-miR-181a-2-3p, hsa-miR-181a-5p, hsa-miR-182-5p, hsa-miR-183-5p, hsa-miR-187-5p, hsa-miR-190a-3p, hsa-miR-192-5p, hsa-miR-196a-5p, hsa-miR-196b-5p, hsa-miR-199a-3p, hsa-miR-199b-3p, hsa-miR-200a-3p, hsa-miR-200c-5p, hsa-miR-203a-3p, hsa-miR-204-3p,
hsa-miR-204-5p, hsa-miR-208a-5p, hsa-miR-208b-5p, hsa-miR-20a-5p, hsa-miR-20b-5p, hsa-miR-21-5p, hsa-miR-211-5p, hsa-miR-215-3p, hsa-miR-216b-3p, hsa-miR-218-5p, hsa-miR-221-3p, hsa-miR-222-5p, hsa-miR-223-5p, hsa-miR-224-5p, hsa-miR-23a-3p, hsa-miR-27a-3p, hsa-miR-27a-5p, hsa-miR-27b-3p, hsa-miR-29a-3p, hsa-miR-301a-3p, hsa-miR-30a-5p, hsa-miR-30b-5p, hsa-miR-30c-5p, hsa-miR-30d-5p, hsa-miR-30e-5p,
hsa-miR-3119, hsa-miR-3120-5p, hsa-miR-3129-5p, hsa-miR-3133, hsa-miR-3145-5p, hsa-miR-3148, hsa-miR-3192-5p, hsa-miR-329-3p, hsa-miR-329-5p, hsa-miR-330-5p, hsa-miR-335-5p, hsa-miR-340-5p, hsa-miR-3613-3p, hsa-miR-362-3p, hsa-miR-382-5p, hsa-miR-3941, hsa-miR-3943, hsa-miR-3976, hsa-miR-3977, hsa-miR-4257, hsa-miR-4280, hsa-miR-4287, hsa-miR-4298, hsa-miR-4314, hsa-miR-4323,
hsa-miR-4458, hsa-miR-4464, hsa-miR-4484, hsa-miR-4500, hsa-miR-4512, hsa-miR-455-3p, hsa-miR-4646-5p, hsa-miR-466, hsa-miR-4667-3p, hsa-miR-4668-5p, hsa-miR-4672, hsa-miR-4685-3p, hsa-miR-4691-5p, hsa-miR-4700-3p, hsa-miR-4735-5p, hsa-miR-4748, hsa-miR-4789-5p, hsa-miR-486-5p, hsa-miR-489-3p, hsa-miR-497-3p, hsa-miR-498-5p, hsa-miR-5007-5p, hsa-miR-5011-5p, hsa-miR-504-3p, hsa-miR-505-3p,
hsa-miR-506-3p, hsa-miR-511-5p, hsa-miR-513a-5p, hsa-miR-513b-3p, hsa-miR-519d-3p, hsa-miR-519d-5p, hsa-miR-526b-3p, hsa-miR-541-5p, hsa-miR-545-3p, hsa-miR-548ae-3p, hsa-miR-548ah-3p, hsa-miR-548aj-3p, hsa-miR-548am-3p, hsa-miR-548an, hsa-miR-548aq-3p, hsa-miR-548c-3p, hsa-miR-548e-5p, hsa-miR-548j-3p, hsa-miR-548v, hsa-miR-548x-3p, hsa-miR-5580-3p, hsa-miR-5582-3p, hsa-miR-562, hsa-miR-5683, hsa-miR-5701,
hsa-miR-574-5p, hsa-miR-600, hsa-miR-603, hsa-miR-619-5p, hsa-miR-627-3p, hsa-miR-630, hsa-miR-642a-5p, hsa-miR-6506-5p, hsa-miR-6509-3p, hsa-miR-670-3p, hsa-miR-6749-3p, hsa-miR-6753-3p, hsa-miR-6760-3p, hsa-miR-6768-3p, hsa-miR-6769a-3p, hsa-miR-6773-3p, hsa-miR-6777-3p, hsa-miR-6792-3p, hsa-miR-6830-3p, hsa-miR-6832-3p, hsa-miR-6867-5p, hsa-miR-6874-3p, hsa-miR-6882-5p, hsa-miR-6885-3p, hsa-miR-6888-3p,
hsa-miR-7107-3p, hsa-miR-7150, hsa-miR-8485, hsa-miR-9-5p, hsa-miR-93-5p, hsa-miR-936, hsa-miR-96-5p, hsa-miR-98-5p, hsa-miR-99a-5p

microRNA set: negative regulation of cell adhesion mediated by integrin (GO:0033629)
